Organism: Gallus gallus
Source: Gene Ontology annotations
Aspect: biological process
Evidence codes: IEA electronic annotation

Genes annotated directly (2):
- XDH (xanthine dehydrogenase): involved in, IEA
- NT5C1A (5'-nucleotidase, cytosolic IA): involved in, IEA

GO term: IMP catabolic process
The chemical reactions and pathways resulting in the breakdown of IMP, inosine monophosphate.
Identifier: GO:0006204
Synonyms: IMP breakdown; IMP catabolism; IMP degradation
Parent terms: is a purine ribonucleotide catabolic process; is a purine ribonucleoside monophosphate catabolic process; is a IMP metabolic process
